# negative regulation of polyamine transmembrane transport

Organism: Bos taurus
Source: Gene Ontology annotations
Aspect: biological process
Evidence codes: IEA electronic annotation

Any process that stops, prevents or reduces the frequency, rate or extent of polyamine transmembrane transport.

Genes annotated directly (2):
- OAZ2 (ornithine decarboxylase antizyme 2): involved in, IEA
- OAZ3 (ornithine decarboxylase antizyme 3): involved in, IEA

Identifier: GO:1902268
Synonyms: down regulation of polyamine transmembrane transport; down-regulation of polyamine transmembrane transport; downregulation of polyamine transmembrane transport
Parent terms: is a negative regulation of transmembrane transport; is a regulation of polyamine transmembrane transport
Regulates: negatively regulates polyamine transmembrane transport
